maintenance of protein location in nucleus
Macaca mulatta, Gene Ontology annotations

Any process in which a protein is maintained in the nucleus and prevented from moving elsewhere. These include sequestration within the nucleus, protein stabilization to prevent transport elsewhere and the active retrieval of proteins that escape the nucleus.

Identifier: GO:0051457
Synonyms: maintenance of nuclear protein localization; maintenance of protein location in cell nucleus
Parent terms: is a maintenance of protein localization in organelle; part of protein localization to nucleus
Child terms with annotated genes: negative regulation of protein export from nucleus (5); nuclear matrix anchoring at nuclear membrane (3)
Aspect: biological process
Evidence codes: IEA electronic annotation

Genes annotated directly: involved in, IEA (9):
- TAF3 (TATA-box binding protein associated factor 3)
- ARL2BP (ADP ribosylation factor like GTPase 2 binding protein)
- TAF8 (TATA-box binding protein associated factor 8)
- PGR (progesterone receptor)
- ARL2 (ADP ribosylation factor like GTPase 2)
- TOPORS (TOP1 binding arginine/serine rich protein, E3 ubiquitin ligase)
- SUPT7L (SPT7 like, STAGA complex subunit gamma)
- BBS4 (Bardet-Biedl syndrome 4)
- HNRNPU (heterogeneous nuclear ribonucleoprotein U)

Further genes annotated to more specific terms (8):
BARD1 FAM76B PARK7 RANGAP1 SP100 SUN1 SUN2 SYNE1
